# Increased Bone Mineral Density (MP:0000062)

Organism: Mus musculus
Source: Enrichr library KOMP2 Mouse Phenotypes 2022
Set type: genes associated with a phenotype
Resource: https://www.mousephenotype.org/

Genes (109):
- Arhgef4 (Rho guanine nucleotide exchange factor 4)
- Pbx3 (pre B cell leukemia homeobox 3)
- Setd1b (SET domain containing 1B)
- Setd3 (SET domain containing 3)
- Mturn (maturin, neural progenitor differentiation regulator homolog (Xenopus))
- Col27a1 (collagen, type XXVII, alpha 1)
- Thra (thyroid hormone receptor alpha)
- Rbm25 (RNA binding motif protein 25)
- Stard5 (StAR related lipid transfer domain containing 5)
- Atp11a (ATPase, class VI, type 11A)
- Gabrb1 (gamma-aminobutyric acid type A receptor subunit beta 1)
- Satb1 (special AT-rich sequence binding protein 1)
- Slc39a5 (solute carrier family 39 (metal ion transporter), member 5)
- Dnmt3l (DNA methyltransferase 3-like)
- Cbr4 (carbonyl reductase 4)
- Ppp4r1 (protein phosphatase 4, regulatory subunit 1)
- Arsj (arylsulfatase J)
- Adpgk (ADP-dependent glucokinase)
- Pex3 (peroxisomal biogenesis factor 3)
- Lrrk1 (leucine-rich repeat kinase 1)
- Tpi1 (triosephosphate isomerase 1)
- Ttc39b (tetratricopeptide repeat domain 39B)
- Setd1a (SET domain containing 1A)
- Plekhm1 (pleckstrin homology and RUN domain containing M1)
- Tnfaip1 (tumor necrosis factor, alpha-induced protein 1 (endothelial))
- Clec3a (C-type lectin domain family 3, member a)
- Babam2 (BRISC and BRCA1 A complex member 2)
- Cd5l (CD5 antigen-like)
- Rsf1 (remodeling and spacing factor 1)
- Sapcd1 (suppressor APC domain containing 1)
- C8a (complement component 8, alpha polypeptide)
- Klrg2 (killer cell lectin-like receptor subfamily G, member 2)
- Adprs (ADP-ribosylserine hydrolase)
- Cnnm2 (cyclin M2)
- Chsy3 (chondroitin sulfate synthase 3)
- Trh (thyrotropin releasing hormone)
- Spns2 (SPNS lysolipid transporter 2, sphingosine-1-phosphate)
- U2af2 (U2 small nuclear ribonucleoprotein auxiliary factor (U2AF) 2)
- Ndufs3 (NADH:ubiquinone oxidoreductase core subunit S3)
- Slc35f6 (solute carrier family 35, member F6)
- Akap9 (A kinase anchor protein 9)
- Stk39 (serine/threonine kinase 39)
- Ddhd1 (DDHD domain containing 1)
- Nfya (nuclear transcription factor-Y alpha)
- Fbxo30 (F-box protein 30)
- Dock9 (dedicator of cytokinesis 9)
- Far1 (fatty acyl CoA reductase 1)
- Etnk1 (ethanolamine kinase 1)
- Orc1 (origin recognition complex, subunit 1)
- Col1a2 (collagen, type I, alpha 2)
- Mtx2 (metaxin 2)
- Rep15 (RAB15 effector protein)
- Spink14 (serine peptidase inhibitor, Kazal type 14)
- Fam120a (family with sequence similarity 120, member A)
- Arid4b (AT-rich interaction domain 4B)
- Tex261 (testis expressed gene 261)
- Eid2b (EP300 interacting inhibitor of differentiation 2B)
- Hpcal4 (hippocalcin-like 4)
- Mab21l4 (mab-21-like 4)
- Mrpl54 (mitochondrial ribosomal protein L54)
- Clcf1 (cardiotrophin-like cytokine factor 1)
- Pth (parathyroid hormone)
- Slc9d1 (solute carrier family 9 member D1)
- Mast2 (microtubule associated serine/threonine kinase 2)
- Acbd5 (acyl-Coenzyme A binding domain containing 5)
- Zhx3 (zinc fingers and homeoboxes 3)
- Bach1 (BTB and CNC homology 1, basic leucine zipper transcription factor 1)
- Acmsd (amino carboxymuconate semialdehyde decarboxylase)
- Dop1b (DOP1 leucine zipper like protein B)
- Trmt10a (tRNA methyltransferase 10A)
- Gdap2 (ganglioside-induced differentiation-associated-protein 2)
- Tcf7l2 (transcription factor 7 like 2, T cell specific, HMG box)
- Lipe (lipase E, hormone sensitive type)
- Amfr (autocrine motility factor receptor)
- Snap29 (synaptosomal-associated protein 29)
- Ctnnb1 (catenin beta 1)
- Hspb6 (heat shock protein family B (small) member 6)
- Hmmr (hyaluronan mediated motility receptor (RHAMM))
- Parvb (parvin, beta)
- Osbpl3 (oxysterol binding protein-like 3)
- Dscc1 (DNA replication and sister chromatid cohesion 1)
- Secisbp2l (SECIS binding protein 2-like)
- Xylb (xylulokinase homolog (H. influenzae))
- Sgsh (N-sulfoglucosamine sulfohydrolase (sulfamidase))
- Arrdc2 (arrestin domain containing 2)
- Gsto2 (glutathione S-transferase omega 2)
- Timm50 (translocase of inner mitochondrial membrane 50)
- Mlec (malectin)
- Tial1 (Tia1 cytotoxic granule-associated RNA binding protein-like 1)
- Dlg3 (discs large MAGUK scaffold protein 3)
- Atf7 (activating transcription factor 7)
- Ap4e1 (adaptor-related protein complex AP-4, epsilon 1)
- Ccdc92 (coiled-coil domain containing 92)
- Snap47 (synaptosomal-associated protein, 47)
- B3galt2 (UDP-Gal:betaGlcNAc beta 1,3-galactosyltransferase, polypeptide 2)
- Tmem42 (transmembrane protein 42)
- Nlgn3 (neuroligin 3)
- Tns3 (tensin 3)
- Setdb1 (SET domain, bifurcated 1)
- Elk4 (ETS transcription factor ELK4)
- Pitpnc1 (phosphatidylinositol transfer protein, cytoplasmic 1)
- Caskin2 (CASK-interacting protein 2)
- Ctsk (cathepsin K)
- Fundc1 (FUN14 domain containing 1)
- Ctsh (cathepsin H)
- Pttg1ip (pituitary tumor-transforming 1 interacting protein)
- Eef1b2 (eukaryotic translation elongation factor 1 beta 2)
- Gda (guanine deaminase)
- Kpna4 (karyopherin subunit alpha 4)
